Organism: Homo sapiens
Source: Human Phenotype Ontology gene annotations

Genes with this phenotype in their diseases (6):
- ABCB11 (ATP binding cassette subfamily B member 11): Intrahepatic cholestasis of pregnancy (ORPHA:69665, occasional)
- PRNP (prion protein (Kanno blood group)): Fatal familial insomnia (ORPHA:466, occasional)
- NR1H4 (nuclear receptor subfamily 1 group H member 4): Intrahepatic cholestasis of pregnancy (ORPHA:69665, occasional)
- ATP8B1 (ATPase phospholipid transporting 8B1): Intrahepatic cholestasis of pregnancy (ORPHA:69665, occasional)
- ABCB4 (ATP binding cassette subfamily B member 4): Intrahepatic cholestasis of pregnancy (ORPHA:69665, occasional)
- RAI1 (retinoic acid induced 1): Smith-Magenis syndrome (ORPHA:819, very frequent)

Phenotype: Abnormal pineal melatonin secretion
An anomaly in the amount or timing of melatonin secretion by the pineal gland. Note that melatonin is also synthesized by multiple tissues outside of the pineal gland.
Identifier: HP:0012689
Parent terms: is a Abnormality of pineal physiology
